Organism: Schizosaccharomyces pombe
Source: PomBase single-locus phenotype annotations

Genes whose perturbation gives this phenotype (2):
- rec10 (meiotic recombination protein Rec10): rec10-AlaA,AlaB(NLS) (amino_acid_mutation, Not assayed or wild type, microscopy) PMID:33526714; rec10deltaA(NLS) (partial_amino_acid_deletion, Not assayed or wild type, microscopy) PMID:33526714; rec10-AlaA(NLS) (amino_acid_mutation, Not assayed or wild type, microscopy) PMID:33526714; 3 more
- mei2 (RNA-binding protein Mei2): mei2-F644A (amino_acid_mutation, Not assayed or wild type, microscopy) PMID:9778252

Phenotype: abolished protein localization to nucleus, with protein mislocalized to cytoplasm, during meiotic cell cycle
A cell phenotype in which the localization of a protein to the nucleus is abolished, and the protein is present in the cytoplasm instead, during the meiotic cell cycle.
Identifier: FYPO:0007146
Synonyms: abolished protein localization in nucleus, with protein mislocalized to cytoplasm, during meiotic cell cycle; protein localization to nucleus abolished, with protein mislocalized to cytoplasm, during meiotic cell cycle
Parent terms: is a abolished protein localization to nucleus; is a protein mislocalized to cytoplasm
